# EEF1G

Organism: Homo sapiens
Source: Harmonizome dataset Pathway Commons Protein-Protein Interactions
Set type: interacting protein
Association: protein-protein associations from low-throughput or high-throughput protein-protein interaction data
Measurement: association by data aggregation

eukaryotic translation elongation factor 1 gamma. This gene encodes a subunit of the elongation factor-1 complex, which is responsible for the enzymatic delivery of aminoacyl tRNAs to the ribosome. This subunit contains an N-terminal glutathione transferase domain, which may be involved in regulating the assembly of multisubunit complexes containing this elongation factor and aminoacyl-tRNA synthetases. [provided by RefSeq, Jul 2008] (NCBI Entrez Gene Database, 1937)

Genes (1942):
AAK1 AAMP AARS1 AASS ABAT ABCB7 ABCC3 ABCC9 ABCD1 ABCD3 ABCE1 ABCF1 ABCF2 ABHD12 ABHD16A ABLIM1 ABLIM3 ACAA1 ACACA ACAD9 ACADM ACAT1 ACER3 ACLY ACO2
ACOT8 ACOT9 ACOX1 ACSL5 ACTA1 ACTA2 ACTB ACTBL2 ACTC1 ACTG1 ACTG2 ACTL6A ACTN1 ACTN2 ACTN3 ACTN4 ACTR1B ACTR2 ACTR3 ADAP2 ADIPOR1 ADK ADNP ADRB2 AFAP1
AFG3L2 AGBL1 AGK AGL AGO1 AGO2 AGO3 AGO4 AGPAT5 AGR2 AGRN AHCY AHNAK AHSA1 AIFM1 AIMP1 AIMP2 AKAP1 AKAP8 AKAP8L AKT1 ALAD ALB ALDH18A1 ALDH1B1
ALDH1L2 ALDH2 ALDH3A2 ALDH8A1 ALDH9A1 ALDOA ALDOC ALG1 ALYREF AMPD1 ANAPC1 ANK2 ANKFY1 ANKRD28 ANP32A ANP32B ANXA1 ANXA2 ANXA4 ANXA6 ANXA7 AP1B1 AP1G2 AP2A1 AP2B1
AP2M1 AP2S1 AP3B1 AP3D1 APEH APEX1 APOB APOBEC3B APRT ARAF ARCN1 ARF1 ARF4 ARFGEF2 ARG1 ARHGAP1 ARHGAP4 ARHGEF2 ARHGEF7 ARIH2 ARL1 ARL8A ARPC1A ARPC2 ARPC3
ARPC4 ARPC5 ASAH1 ASNS ASPH ASS1 ATAD1 ATAD3A ATAD3C ATF7 ATG16L1 ATG3 ATG4A ATG4B ATG7 ATIC ATL3 ATP1A1 ATP1A2 ATP1A3 ATP1A4 ATP1B3 ATP2A1 ATP2A2 ATP2A3
ATP2B1 ATP2B2 ATP2B3 ATP2B4 ATP4A ATP5F1A ATP5F1B ATP5F1C ATP5F1D ATP5ME ATP5MF ATP5MG ATP5MK ATP5PB ATP5PD ATP5PF ATP5PO ATP6V1A ATP6V1B2 ATP6V1G2 ATP6V1H ATXN10 ATXN2L AUP1 AURKA
AURKB AZGP1 AZI2 BABAM2 BAG2 BAG4 BAG6 BAX BCAP31 BCAS2 BCKDHA BCL2L2-PABPN1 BCLAF1 BCR BEND5 BMP2K BRIX1 BSG BUB3 BYSL BZW1 BZW2 C11orf58 C18orf32 C1orf174
C1QBP C3 C8orf33 CAB39L CAD CALCOCO2 CALM1 CALML5 CALR CAMK1D CAMK2D CAMK2G CAMKK2 CAND1 CANX CAP1 CAPN2 CAPN5 CAPRIN1 CAPZA1 CAPZB CARD9 CARM1 CARS1 CAT
CAVIN1 CAVIN3 CBFB CBLB CBR1 CBR3 CBS CBX8 CCAR1 CCDC106 CCDC124 CCDC47 CCDC85C CCDC86 CCM2L CCN1 CCNT1 CCT2 CCT3 CCT4 CCT5 CCT6A CCT7 CCT8 CD59
CDC37 CDC42 CDC5L CDC73 CDIPT CDK1 CDK2 CDK2AP1 CDK2AP2 CDK3 CDK4 CDK5 CDK5RAP2 CDSN CDYL CEPT1 CFL1 CFL2 CHCHD1 CHCHD3 CHCHD6 CHD4 CHFR CHI3L1 CHLSN
CHMP2A CHP1 CHTF18 CHTOP CIRBP CIZ1 CKAP4 CKAP5 CKB CLGN CLIC1 CLINT1 CLPB CLPP CLPX CLTA CLTC CLTCL1 CNDP2 CNN3 CNOT10 CNOT11 CNOT3 CNP COA6
COL8A1 COLGALT1 COPA COPB1 COPB2 COPE COPG1 COPG2 COPS5 COQ8A CORO1B CORO1C CORO7 COX17 COX4I1 COX5A COX6C COXFA4 CPAP CPSF1 CPSF2 CPSF6 CPSF7 CPT1A CPT2
CRELD1 CRKL CS CSDE1 CSE1L CSNK2A1 CSNK2A2 CSTA CSTB CSTF2 CSTF3 CTNND1 CTPS1 CTPS2 CTSA CTSB CTSD CTTN CUL1 CUL2 CUL3 CUL4A CUL4B CUL9 CUTA
CXCL13 CYB5B CYB5R3 CYC1 CYFIP1 CYFIP2 CYP2C8 CYP4Z2P CYRIA CYRIB DAD1 DAGLB DAP3 DAPK3 DARS1 DAZAP1 DBN1 DBT DCD DCPH1 DCTN2 DDB1 DDOST DDR1 DDRGK1
DDX1 DDX17 DDX18 DDX20 DDX21 DDX23 DDX24 DDX27 DDX39B DDX3X DDX41 DDX47 DDX5 DDX50 DDX52 DDX54 DDX56 DDX6 DENND3 DES DGAT2L7P DHCR24 DHCR7 DHRS7 DHRS7B
DHX15 DHX16 DHX29 DHX30 DHX36 DHX57 DHX8 DHX9 DIAPH1 DIMT1 DIS3 DKC1 DLAT DLD DLEU1 DLST DNAAF4 DNAJA1 DNAJA2 DNAJA3 DNAJA4 DNAJB1 DNAJB11 DNAJB12 DNAJB6
DNAJC10 DNAJC11 DNAJC13 DNAJC7 DNAJC9 DNM1 DNM1L DNM2 DNM3 DOCK7 DOCK8 DOK1 DOK7 DPF2 DPM1 DPM3 DPY30 DPYSL2 DRD3 DRG1 DSC1 DSC2 DSG1 DSG4 DSP
DST DTD1 DUT DYNC1H1 DYNC1I2 DYNC1LI1 DYNC1LI2 DYNLL1 DYSF E2F1 EBNA1BP2 ECH1 ECPAS ECSIT EEA1 EED EEF1A1 EEF1A2 EEF1B2 EEF1D EEF2 EFNA1 EFTUD2 EGFR EID2B
EIF2A EIF2AK2 EIF2S1 EIF2S3 EIF3A EIF3B EIF3C EIF3D EIF3E EIF3F EIF3G EIF3H EIF3I EIF3K EIF3L EIF3M EIF4A1 EIF4A2 EIF4A3 EIF4B EIF4ENIF1 EIF4G1 EIF4G3 EIF4H EIF5A
EIF5A2 EIF6 ELAVL1 ELMO2 ELOB ELOC ELP1 ELP6 EMD EMG1 ENO1 ENO2 ENOX1 EP400 EPDR1 EPHX1 EPPK1 EPRS1 ERBIN ERC1 ERCC3 ERGIC3 ERH ERLIN1 ERLIN2
ESF1 ESYT1 ESYT2 ETFA ETV3 EWSR1 EXOC3 EXOC5 EXOSC1 EXOSC10 EXOSC2 EXOSC3 EXOSC4 EXOSC5 EXOSC6 EXOSC9 EZR F7 F8 FAF2 FAM120A FAM162A FAM186B FAM91A1 FANCD2
FANCI FAR1 FARSA FASN FASTKD2 FAU FBL FBXO22 FBXO32 FBXO6 FBXW7 FBXW8 FCGBP FDFT1 FEN1 FER FERMT2 FGFBP1 FHL2 FIS1 FKBP1A FKBP8 FLCN FLG FLG2
FLII FLNA FLNB FLNC FN1 FNIP1 FOSL1 FOXG1 FOXK1 FOXK2 FOXP1 FSCN1 FTO FTSJ3 FUBP1 FUBP3 FUS FXR1 FYCO1 G3BP1 G3BP2 G6PD GABARAP GABARAPL1 GABARAPL2
GADD45A GADD45G GAK GALK1 GANAB GAPDH GAR1 GARS1 GART GCDH GCN1 GEMIN4 GEMIN5 GET4 GFAP GFPT1 GFPT2 GGH GID8 GIGYF1 GLA GLO1 GM2A GMDS GMFB
GMPPA GMPS GNA12 GNA13 GNAI1 GNAI2 GNAI3 GNAL GNAO1 GNAS GNAT3 GNB1 GNB3 GNB4 GNL3 GOLGA2 GOLGB1 GOT1 GPC4 GPC6 GPI GPRC5A GRB2 GRK2 GRK3
GRSF1 GRWD1 GSK3A GSK3B GSN GSTM1 GSTM3 GSTO1 GSTP1 GTF2I GTF3C1 GTF3C2 GTF3C3 GTF3C4 GTF3C5 GTPBP4 GUCY2F GYG1 GYS1 H1-0 H1-1 H1-10 H1-2 H1-5 H2AC19
H2AC4 H2AZ2 H2BC13 H2BC21 H2BC3 H2BC9 H3C2 H4C6 HACD3 HACL2 HADHA HADHB HARS1 HASPIN HAT1 HDAC1 HDAC2 HDAC5 HDAC6 HDHD5 HDLBP HEATR3 HEBP1 HEBP2 HELLS
HERC2 HIGD1A HK1 HLA-B HLTF HM13 HMGB1 HMOX2 HNRNPA0 HNRNPA1 HNRNPA2B1 HNRNPA3 HNRNPAB HNRNPC HNRNPCL1 HNRNPD HNRNPDL HNRNPF HNRNPH1 HNRNPH2 HNRNPH3 HNRNPK HNRNPL HNRNPM HNRNPR
HNRNPU HNRNPUL1 HNRNPUL2 HP1BP3 HPRT1 HRNR HSD17B10 HSD17B12 HSD17B3 HSD17B4 HSDL2 HSF1 HSP90AA1 HSP90AA2P HSP90AA4P HSP90AB1 HSP90AB2P HSP90AB4P HSP90B1 HSPA1B HSPA1L HSPA4 HSPA4L HSPA5 HSPA6
HSPA7 HSPA8 HSPA9 HSPB1 HSPBP1 HSPD1 HSPE1 HSPH1 HTATSF1 HTRA1 HUWE1 HYOU1 IARS1 IDH1 IDH2 IDH3A IDH3B IDH3G IDS IFI16 IGF2BP1 IGF2BP2 IGF2BP3 IGHA1 IGHG2
IGHM IGKC IGKV1-5 IGSF8 IKBIP IKBKB IKBKE IKBKG IL20RA ILF2 ILF3 ILKAP IMMT IMP3 IMPDH2 INPP4B IPO13 IPO4 IPO5 IPO7 IPO8 IPO9 IQCB1 IQGAP1 IQGAP2
IQGAP3 IQSEC1 IRAK1 IRF2BP1 IRGQ IRS4 ISG15 ITGB2 ITGB4 ITPR3 JAK1 JDP2 JUNB JUND JUP KARS1 KBTBD6 KCNH2 KCTD12 KEAP1 KHDRBS1 KHSRP KIF2A KIF5A KIF5B
KIF5C KLB KLC1 KLHL12 KLHL18 KPNA2 KPNA4 KPNB1 KRT1 KRT10 KRT13 KRT14 KRT15 KRT16 KRT17 KRT18 KRT19 KRT2 KRT24 KRT27 KRT3 KRT31 KRT33B KRT35 KRT4
KRT5 KRT6A KRT6B KRT6C KRT7 KRT71 KRT73 KRT75 KRT76 KRT77 KRT78 KRT8 KRT80 KRT82 KRT85 KRT9 KRTCAP2 KTN1 KYAT3 KYNU LAMB2 LAMP1 LANCL1 LARP1 LARP4
LARP4B LARS1 LAS1L LBR LCP1 LDHA LDHAL6A LDHB LETM1 LETM2 LGALS1 LGALS3BP LGALS4 LGALS7B LGMN LIMA1 LIN7A LLGL1 LMAN1 LMAN2 LMNA LMO7 LONP1 LPCAT1 LPCAT2
LRPPRC LRRC15 LRRC47 LRRC59 LRRC8C LRRFIP2 LRRK2 LSM2 LTV1 LUC7L2 LUZP1 LYAR LYPLAL1 LYZ LZTS1 M6PR MAD2L1 MAGED2 MAIP1 MAP1A MAP1B MAP1LC3A MAP1LC3B MAP1S MAP2K6
MAP3K11 MAP4 MAP7D1 MAPK1 MAPK14 MAPK8 MAPKAP1 MARK1 MARK2 MARK3 MARK4 MARS1 MAT2A MATR3 MAX MCCC2 MCM2 MCM3 MCM4 MCM5 MCM6 MCM7 MCRIP2 MDH2 MDM2
MDN1 ME2 MED14 MED31 MELK MET MICU1 MIF MLEC MLF2 MLH1 MLLT11 MMP2 MMS19 MOGS MOV10 MPP2 MPRIP MRE11 MRM1 MRPL12 MRPL48 MRPL53 MRPL9 MRPS11
MRPS14 MRPS16 MRPS18B MRPS2 MRPS22 MRPS27 MRPS28 MRPS31 MRPS34 MRPS35 MRPS7 MRPS9 MSH2 MSH3 MSH5 MSH6 MTA2 MTAP MTDH MTFMT MTHFD1 MTHFD1L MTHFD2 MTNR1A MTPN
MTREX MUC2 MVD MVP MYBBP1A MYC MYCBP MYCBP2 MYH10 MYH14 MYH9 MYL1 MYL12A MYL6 MYO18A MYO1A MYO1B MYO1C MYO1D MYO1E MYO1F MYO3B MYO5C MYO6 MYO9A
MYO9B MZT2B NABP2 NACA NADK NAP1L1 NAP1L4 NAT1 NAT10 NBR1 NCAPD3 NCAPG NCBP1 NCF4 NCK2 NCKAP1L NCLN NCOA5 NCOA7 NCSTN NDFIP2 NDRG1 NDUFA13 NDUFA5 NDUFA8
NDUFAF3 NDUFAF4 NDUFB4 NDUFS1 NDUFS2 NDUFS3 NDUFS7 NDUFS8 NEDD4 NEDD8 NEK1 NEK9 NELFE NEXN NFE2L2 NFKB1 NHERF1 NIBAN1 NIF3L1 NIP7 NIPSNAP1 NIPSNAP2 NKRF NME1 NME2
NOA1 NOC3L NOLC1 NOM1 NOMO1 NOMO2 NOMO3 NONO NOP14 NOP16 NOP2 NOP53 NOP56 NOP9 NPEPPS NPM1 NQO2 NRDC NRF1 NSDHL NSF NSMAF NSUN2 NT5C3B NTPCR
NUAK1 NUCLEOLIN NUDT1 NUDT16L1 NUDT21 NUDT3 NUMA1 NUP107 NUP133 NUP153 NUP160 NUP205 NUP210 NUP214 NUP85 NUP88 NUP93 NXF1 OAT OGDH OGDHL OGFOD2 OLA1 OPA1 OPLAH
OSBPL8 OTUB1 OTULINL OXSR1 P3H1 P4HA1 P4HB PABPC1 PABPC3 PABPC4 PABPN1 PACS1 PAICS PAIP2 PAN2 PARP1 PARP12 PARVA PAWR PCBD1 PCBP1 PCBP2 PCK2 PCMT1 PCNA
PCYOX1 PDCD5 PDCD6 PDCD6IP PDHA1 PDHB PDIA3 PDIA4 PDIA6 PDLIM7 PDPK1 PDXK PEBP1 PEF1 PELO PES1 PFKL PFKP PFN1 PFN2 PGAM2 PGAM5 PGK1 PGM2 PGM3
PGRMC1 PGRMC2 PHACTR3 PHB1 PHB2 PHF5A PHGDH PHLDB2 PIGK PIM1 PIP PKLR PKM PKN1 PKN2 PKP1 PKP3 PLAA PLCB3 PLEC PLEKHA4 PLIN3 PLK1 PLOD1 PLOD3
PLPP2 PLRG1 PLS1 PLS3 PMS2 PNKD PNPLA6 POF1B POFUT2 POLD1 POLDIP2 POLE POLR1A POLR1C POLR1G POLR2A POLR2B POLR2C POLR2E POLR2H POLR2I POP1 PPA1 PPA2 PPIA
PPL PPP1CA PPP1CB PPP1CC PPP1R10 PPP1R12A PPP1R9B PPP2CA PPP2CB PPP2R1A PPP2R1B PPP2R2A PPP2R2B PPP2R2D PPP2R5C PPP3CA PPP3CB PPP6C PPP6R3 PPT1 PRDX1 PRDX2 PRDX3 PRDX4 PRDX6
PRH2 PRKAA1 PRKAA2 PRKAB1 PRKAB2 PRKACA PRKACB PRKAG1 PRKAG2 PRKAR2A PRKCA PRKCD PRKCI PRKCSH PRKCZ PRKDC PRMT1 PRMT5 PRPF19 PRPF3 PRPF38B PRPF39 PRPF4 PRPF6 PRPF8
PRPH PRR4 PRRC2C PRXL2A PSMA1 PSMA2 PSMA3 PSMA4 PSMA5 PSMA6 PSMA7 PSMB1 PSMB2 PSMB3 PSMB4 PSMB5 PSMC1 PSMC2 PSMC3 PSMC4 PSMC5 PSMC6 PSMD1 PSMD11 PSMD12
PSMD13 PSMD14 PSMD2 PSMD3 PSMD4 PSMD5 PSMD6 PSMD7 PSME3 PSME4 PSPC1 PTBP1 PTCD3 PTGDS PTGES2 PTGES3 PTGS2 PTK2 PTK2B PTP4A2 PTPN11 PTPN14 PTPN4 PTPRH PTPRS
PTRH2 PTS PUF60 PURA PUS1 PWP1 PYCR1 PYCR3 PYGB PYGL QARS QPCT QPCTL RAB10 RAB11A RAB11FIP5 RAB14 RAB15 RAB1A RAB1B RAB21 RAB33B RAB39A RAB3GAP2 RAB5C
RAB6A RAB7A RAC1 RACGAP1 RACK1 RAD23A RAD23B RAD50 RAD52 RAE1 RAF1 RAI14 RAN RANBP1 RANBP2 RANBP6 RANBP9 RANGAP1 RAP1A RAP2C RAPGEFL1 RARS1 RASSF1 RASSF5 RBBP4
RBBP6 RBBP7 RBM10 RBM12B RBM14 RBM15 RBM15B RBM17 RBM22 RBM26 RBM28 RBM3 RBM34 RBM39 RBM42 RBM4B RBMS2 RBMX RBMXL2 RBPJ RCBTB1 RCC2 RCN1 RCN2 RDX
RECQL5 RFC1 RFC2 RFC3 RFC4 RFC5 RFT1 RGL2 RIF1 RNF130 RNGTT RNH1 RNMT RNPEP RNPS1 RO60 RPA3 RPF2 RPL10 RPL10A RPL10L RPL11 RPL12 RPL13 RPL13A
RPL14 RPL15 RPL17 RPL18 RPL18A RPL19 RPL21 RPL22 RPL23 RPL23A RPL24 RPL26 RPL26L1 RPL27 RPL27A RPL28 RPL29 RPL3 RPL30 RPL31 RPL32 RPL34 RPL35 RPL35A RPL36
RPL37A RPL38 RPL4 RPL5 RPL6 RPL7 RPL7A RPL7L1 RPL8 RPLP0 RPLP1 RPLP2 RPN1 RPN2 RPP30 RPS10 RPS10P5 RPS11 RPS12 RPS13 RPS14 RPS15 RPS15A RPS16 RPS17
RPS18 RPS19 RPS2 RPS20 RPS21 RPS23 RPS24 RPS25 RPS26 RPS27 RPS27L RPS28 RPS29 RPS3 RPS3A RPS4X RPS4Y1 RPS5 RPS6 RPS6KA1 RPS6KA2 RPS6KA3 RPS6KA4 RPS6KA6 RPS7
RPS8 RPS9 RPSA RPTN RRBP1 RRM1 RRP1 RRP12 RRS1 RSL1D1 RTCA RTCB RTRAF RUNX1 RUVBL1 RUVBL2 S100A11 S100A16 S100A6 S100A8 S100A9 SACK1H SACM1L SAFB SAFB2
SAMHD1 SARS1 SART1 SART3 SAT1 SCAMP3 SCCPDH SCFD2 SCHIP1 SCIN SCO2 SCYL1 SDF2L1 SDF4 SDHA SDHB SEC13 SEC22B SEC23A SEC23B SEC24A SEC24B SEC24C SEC61A1 SEC61B
SEC63 SELENBP1 SEM1 SENP3 SERBP1 SERPINB12 SERPINB13 SERPINB2 SERPINB3 SERPINB4 SERPINB8 SERPINF1 SERPINH1 SET SF3A1 SF3B1 SF3B2 SF3B3 SF3B4 SF3B5 SFN SFPQ SFXN1 SFXN3 SGPL1
SH3BP1 SH3BP4 SHC1 SHMT1 SHMT2 SHOC2 SIK2 SIK3 SIN3A SIRT1 SKIL SKP1 SLC16A1 SLC1A3 SLC1A5 SLC25A1 SLC25A10 SLC25A11 SLC25A12 SLC25A13 SLC25A18 SLC25A22 SLC25A23 SLC25A24 SLC25A3
SLC25A4 SLC25A5 SLC25A6 SLC37A4 SLC3A2 SLC7A5 SLFN5 SLIRP SLIT2 SLK SLTM SMAP1 SMARCA4 SMARCA5 SMARCB1 SMARCC1 SMARCC2 SMC1A SMC2 SMC4 SMTN SMU1 SMURF1 SMURF2 SNAPIN
SND1 SNRNP200 SNRNP27 SNRNP40 SNRNP70 SNRPA SNRPA1 SNRPB SNRPB2 SNRPC SNRPD1 SNRPD2 SNRPD3 SNRPE SNRPF SNRPG SNU13 SNW1 SOS1 SOX15 SPECC1 SPECC1L SPR SPTAN1 SPTBN1
SPTLC1 SQOR SQSTM1 SRP14 SRP9 SRPK1 SRPRA SRPRB SRPX SRRM2 SRRT SRSF1 SRSF10 SRSF11 SRSF2 SRSF3 SRSF4 SRSF5 SRSF6 SRSF7 SRSF9 SSB SSBP1 SSR1 SSR3
SSR4 ST13 STAP2 STAT2 STAT3 STAU1 STBD1 STIP1 STK10 STK3 STK33 STK4 STOML2 STRAP STRBP STRIP1 STUB1 STXBP2 SUB1 SUCLA2 SUCLG1 SUMO1 SUMO2 SUMO3 SUN2
SUPT16H SURF4 SV2A SVIL SYK SYNCRIP SYNE1 SYNGR1 SYNJ2BP SYNPO TAF15 TAGLN TAGLN2 TANK TAOK2 TARDBP TARS1 TARS2 TBC1D15 TBC1D2B TBK1 TBKBP1 TCF12 TCP1 TECR
TEFM TENM3 TEX10 TF TFAM TFB2M TFG TFRC TGM1 TGM3 THBS1 THOC1 THOC2 THOC6 THRAP3 TIA1 TIAL1 TIMM10 TIMM23 TIMM44 TIMM50 TJP1 TKT TM9SF2 TMC1
TMED10 TMED2 TMED9 TMEM109 TMEM160 TMEM205 TMEM33 TMOD3 TMPO TMSB4X TMX1 TNIK TNK1 TNK2 TNNT1 TNPO1 TNPO2 TNPO3 TNRC6A TNRC6B TNS2 TOMM22 TOMM70 TOP1 TOP2A
TOR1AIP1 TOX4 TP53 TP53BP1 TP53I3 TPI1 TPM1 TPM2 TPP1 TPR TPRG1L TRA2A TRAP1 TRIB3 TRIM21 TRIM23 TRIM25 TRIM28 TRIM41 TRIM45 TRIM55 TRIM63 TRIP13 TRMT112 TRMT1L
TRMT6 TRMT61A TRRAP TSLIG3A TSN TSR1 TSR2 TTBK2 TTC1 TTC27 TTN TUBA1A TUBA1B TUBA1C TUBA3C TUBA4A TUBAL3 TUBB TUBB1 TUBB2A TUBB3 TUBB4A TUBB4B TUBB6 TUBB8
TUBG1 TUBGCP2 TUFM TUT4 TXN TXN2 U2AF1 U2AF2 U2SURP UACA UBA1 UBA5 UBA52 UBA7 UBB UBC UBD UBE2C UBE2L3 UBE3C UBR2 UBR5 UCHL5 UFL1 UGDH
ULK3 UNC80 UPF1 UQCRC1 UQCRC2 USP10 USP15 USP39 USP7 UTP14A UTP3 UTRN VAMP3 VAMP8 VAPA VAPB VARS1 VARS2 VAT1 VAV2 VAV3 VCAM1 VCL VCP VDAC1
VDAC2 VIM VPS35 VPS45 VPS4A VPS51 VSIG8 VTN WASF1 WASF2 WASHC5 WBP2 WDFY3 WDR1 WDR11 WDR33 WDR45B WDR48 WDR5 WDR62 WDR77 XPNPEP3 XPO1 XPO4 XPO5
XPO7 XPOT XRCC4 XRCC5 XRCC6 XRN1 XRN2 YAE1 YBEY YBX1 YBX3 YLPM1 YME1L1 YTHDC2 YTHDF2 YWHAB YWHAE YWHAG YWHAQ YWHAZ ZC3H11A ZC3H15 ZC3H4 ZC3HAV1 ZC3HAV1L
ZCCHC3 ZCCHC8 ZDHHC17 ZER1 ZFP91 ZFR ZMPSTE24 ZNF121 ZNF207 ZNF24 ZNF281 ZNF326 ZNF510 ZNF638 ZNFX1 ZNG1F ZWILCH

Link: http://www.ncbi.nlm.nih.gov/gene/1937
